MZ2-MEL
Homo sapiens, Harmonizome dataset GDSC Cell Line Gene Expression Profiles

Set type: cell line
Association: gene-cell line associations by differential expression of gene across cell lines
Measurement: gene expression by microarray

High expression (302):
EIF3D, DOK1, TNP1, TSPAN14, BFSP1, TRPM8, DDX50, SNU13, LGMN, ST3GAL4, MUC7, GEMIN6, HSPA4, IL1RAP, INPP5F, ITIH5, QDPR, SERPINA5, LOC642236, ADAM23, KLF3, WDR46, COL9A1, LIMS1, POLR1E,
EIF2B2, ATIC, ZNF277, ZPR1, DLL3, PMM1, CADM4, CTNNA1, CSPG4, HAPLN1, CCNG1, FBXO7, SF3A1, SOD3, SERBP1, MCAM, CAMLG, EIF3M, PSMB4, TYRO3, ATF4, PAGE1, IL24, PRIM2, THOC5,
PRKCD, ST13, MMP17, ITGA10, FZD7, GRSF1, DCSTAMP, IGBP1, SDF4, RGS10, TIE1, FCGR2A, RARS1, SGSM3, STXBP6, GAGE3, RNF19B, EMILIN1, NAGA, ST8SIA5, SNAP29, RXRG, FHIT, MMP15, TNS2,
CRADD, KDELR3, DUSP5, GAGE7, A2M, RPL23AP7, MED15, SEMA3G, COPS2, FIP1L1, TBXA2R, ESD, ECD, FEM1C, RAD50, SERPINA3, ENDOD1, TNFRSF4, MIA, DIAPH2, ZYX, NRIP3, WWTR1, CITED1, SGCD,
METAP2, P2RX7, ANKHD1, GSN, ATOX1, PRKAG1, CLK1, WDR12, SPCS1, GNL2, DLGAP4, BNIP1, PACSIN2, GTF3C3, SNX2, PGAP6, DNASE1L1, KLF9, TBC1D15, TRAF1, SOX10, DNAH9, EIF1B, KIF3A, BET1L,
GDI2, SCCPDH, RASGRF1, PC, CFDP1, PPFIBP1, NSA2, ARPC3, LETMD1, ZC3H15, EIF3H, CDK18, GOLGA4, PYGB, ZNF143, STN1, CCDC25, PHLDA3, SCFD1, IFRD1, EIF4A1, NOL6, CSNK2B, MRPS18B, PLEKHB1,
FOLH1, SEC24A, GAD1, VGF, MYOC, GYG1, SIX5, PLP1, SLC25A17, CPN1, GDF11, CYP27A1, SVIL, SREBF2, BAAT, HEXB, ABL2, PSPH, S100A1, MYOZ2, OLIG2, NRBF2, GPHN, NTAN1, XRCC5,
CCNH, SCUBE2, STK16, LMAN2, ABCB7, SH3TC2, TBC1D4, FOXD2, PTPA, TMED3, SPRY2, NCKIPSD, NCK2, TUBB, GOSR2, ETV4, LSAMP, NFKBIL1, ATXN2, TNC, SLC22A17, COL9A3, PMP2, ZNF280A, ADSL,
TSG101, HPS1, DDT, ABI2, PLK3, MPST, INPP4B, ACTL8, CD68, CCNB1IP1, ACSL3, PRCP, BTBD3, GAB2, ATP5F1C, VPS26C, ST3GAL6, SERPINE2, MAML3, RINT1, STK10, ITGB3, B4GALT6, GNG7, SLC5A3,
MMS19, DSTYK, TAF1D, MRPS6, CAPN3, PRR4, MANBA, FXYD3, KARS1, CD55, TRPM3, TIMP2, SLC20A1, PRDX6, POLR2F, FXR1, UTP6, VPS13D, DEFA6, RACK1, HLA-DOA, ZC3H13, TIMP4, MID2, RASIP1,
KLHL41, VAT1, APOD, SERPINI1, BCL2A1, TOMM22, NPR2, RPL24, CDK2, POLR3D, ITGA9, SND1, METTL5, ARHGAP25, MYO1E, DDX1, EEA1, LHFPL2, NUDT21, CRTAP, OSBP, ACBD3, MED9, LRRTM4, FRG1,
NEDD4L, CHPF, METTL9, SH2B3, SSX1, CCT4, STX8, PCGF1, PFDN5, ARC, WDR55, SYN3, LSM8, MKRN1, CLK3, S100B, FER, CA7, KAT2B, EGR3, SIL1, RAB38, SRPRA, COX7A2, PFDN6,
SLC25A4, PTPN14

Low expression (496):
SLC11A2, HNRNPM, YWHAB, SLC25A38, PPP1R10, UNC45A, DDX28, TACO1, PDLIM1, RABIF, WTAP, EZR, SRSF3, CHAF1B, CLK2, PDSS2, RMI1, SRRT, NCOA6, RBM8A, E2F1, FLAD1, RBM4B, ZMPSTE24, FUS,
WDR73, JADE1, IL23A, NEIL3, NRF1, CHAC1, PGRMC2, ICE1, ZNF292, RNGTT, THPO, PEX3, RNF8, BAG5, LSM14B, PHACTR4, NHERF2, KMT5B, SAMHD1, DTX4, GTF2E1, PCF11, TFRC, SF3B4, MRPL46,
DGCR8, GOLGA1, HNRNPD, SIRT3, KCNK13, DPP3, PPP4R1, CRYBG1, CTCF, ZSCAN26, GINS1, CNR2, ASMTL, TIMM22, KCNMB3, GIMAP5, PTCD3, ECHDC1, CYB5A, MCM10, CBFA2T2, ADI1, ENDOG, TEX261, MRPS11,
RAB8A, PBLD, SLC29A3, APPBP2, BLOC1S1, STAG1, TAF4, GJA1, ZNF10, POLD3, CDK13, MED1, TADA2A, BCL7C, F8, H3-3B, BCLAF1, BMX, QRICH1, MGAT2, HOXB3, APTX, BACH2, HNRNPH2, PLAGL2,
GINS4, TMCC1, LSM4, RANBP6, ICAM5, CASP6, PPP1CA, TAS2R10, H2AX, SUZ12, IFT52, ZNF468, ZBED1, INTS3, BTG3, SLURP1, MEPCE, SLTM, POLR1G, CCNA2, WDR62, NRL, NUP85, SYNCRIP, ARMCX3,
QSER1, SDCCAG8, CENPI, SEPHS2, IP6K1, HCG4, EXO1, ZWINT, DPF1, CEP295, ARHGAP33, RNFT2, ZNF44, U2AF1, APH1A, MCM4, MAPK7, CPT2, JUND, SLC17A2, SLC26A2, SLC3A1, HMGB3, SUGP2, INPP5E,
DUS1L, NCOA3, SMC1A, FASTK, PSMD2, MAP3K15, SF3B5, USP14, PCNT, TSEN2, SIDT1, BDKRB1, TARDBP, UCKL1, TRIM26, GNA12, SERPINI2, ABCF3, CASP8AP2, FSTL4, TIA1, ALDOB, PLAU, HBA2, SLC27A3,
FADD, ZNF107, SSNA1, UCP2, TIPIN, CAPN6, ZNF268, GTF2H1, MAP3K20, POLA2, CDKL2, EXOC7, ECI1, FUT6, SFRP5, ELMO2, MPHOSPH6, NPFF, RRP1, GOLGA2P5, ABCA12, CLEC1B, EZH2, CDK12, DENR,
MAPRE1, CDC6, DDX52, ADAR, TELO2, GPR20, NUP54, SULT1A3, BICRAL, CATR1, LATS1, RAD51AP1, GALNT4, PEX11B, RABGGTA, SLC4A5, ZNF592, API5, ANKRD36B, MPHOSPH8, PASK, MRS2, CETN2, NMB, IFNG,
SCAND2P, ZNF76, F8A1, PHKA1, EDC4, MCM2, WIPF2, AQP7, RPS6KA2, VCAN, DCTPP1, MRTFB, DHX9, SEPHS1, SH2D2A, RBBP8, HIRIP3, GCHFR, CENPS, L3MBTL1, ZNF141, COMMD4, ZBTB24, FECH, TMEM50A,
SCARA3, KIAA0586, TOE1, IPO9, MAT2A, KCNK15, DNAJC9, ZNF701, SUPT7L, CCDC40, IQCE, ERCC8, NSD2, ANGEL2, SNX24, ALS2CL, APBA1, IFNB1, GREM1, MRM2, TFDP1, ZDHHC18, HNRNPA2B1, LRCH3, ATF5,
DNAJC16, FAM86C1P, PABPN1, ZNF124, UROS, RIPPLY3, INTS5, KDM2A, MED27, PDE8A, MYL6, BRCA2, ARFGEF2, SLC22A3, CXCL9, GATA1, H2AZ1, UTP14C, IL1R1, XRCC3, LILRB5, KCNJ13, RBBP6, SNAPC4, RAB3B,
SPPL2B, HIVEP1, SEC22A, OASL, MMP24, JADE2, BTBD8, TSPYL1, RAB3D, FANCA, MTHFR, CSTF1, DTL, TUBGCP3, BCL10, VPS13B, MORC4, SLC66A1, RFXAP, RABEP2, SKIL, TRIAP1, GMEB1, PRPF3, NUP188,
PHLPP2, CTPS1, ARMC8, ENSA, KIF22, POLD2, ANAPC2, GSTCD, TIMELESS, SMC4, DKK1, FBXO5, KISS1, EIF4E, DNM2, ARID1A, TMEM80, ARAF, MAEA, MAP3K4, CYP4F12, OSGEP, CCNE2, GRB2, NDUFC2,
GPX5, ATP6V0D1, CALML5, BAX, FGF20, ZZZ3, DHX34, NAA40, C1QA, GFOD2, POLR3B, MEP1B, KCNJ2, LMAN2L, CSHL1, MCPH1, QTRT2, CYP2C8, MAP2K6, MYT1, GTF3C2, UBAC1, GZMH, DOLPP1, MED31,
IFI30, ELF2, CPS1-IT1, SDK2, CSTF3, ZNF212, LYPLA1, SCAND1, BRCC3, ITPKA, BAZ1B, KLC2, TMX1, NPAS1, FOLR1, IGFBP6, ANKRD1, ARFGAP2, HDAC1, GRM3, COQ2, SCD5, LCMT2, IRF1, TSC1,
EIF5A, PCDH8, MTG1, MRPL20, ANP32A, BRD8, WDR45B, CCNF, SAC3D1, OR2J3, MS4A6A, AP3S2, LSM14A, CIB2, ARFRP1, SSPN, ZNF318, EIF4A3, ALKBH4, SLC25A28, SUV39H1, ASXL2, AHSA2P, PRRC2C, MAPK14,
PLK4, SPOP, ACTB, NIPBL, TAB2, TSPYL4, PRR5, DDX3X, CRNKL1, MAGEL2, ZNF75D, SIVA1, NUCKS1, CDC45, SLC2A8, SLC25A44, FOXO3, DHCR24, VRK3, ZNF556, ANGPTL3, REG1A, JUP, TRA2B, ANGPTL4,
LOC51145, CYP2B7P, IL1R2, GRIN2A, ARID3B, RPRD2, ASPA, NEO1, DEDD, SPATA1, DNAJC11, HOXB1, RAX, TTK, ASF1B, KIF14, SRF, ZNF180, FANCG, FASTKD3, LY6H, SERTAD3, AP3B2, NUP62, CCNG2,
RBM12B, TBP, EXOSC2, FADS1, SRSF6, DUS2, IFNA17, TSPAN13, MYL1, PAXIP1, ATP8B1, DHRS2, ARL6IP1, GINS2, PCDHGA10, RLN2, ACR, ETS2, CNGA1, ITGBL1, ZBTB35
